Organism: Mus musculus
Source: Alliance of Genome Resources disease annotations
Further genes annotated only to more specific terms: 1461
Evidence codes: IEA electronic annotation; TAS traceable author statement

Associated genes (18):
- Ccl2 (C-C motif chemokine ligand 2): marker via orthology, IEA based on Ccl2 (Rno)
- Cdk5 (cyclin dependent kinase 5): implicated via orthology, IEA based on Cdk5 (Rno)
- Ctnnb1 (catenin beta 1): implicated via orthology, IEA based on arm (Dme)
- Ctss (cathepsin S): implicated via orthology, IEA based on CTSS (Hsa)
- Ep300 (E1A binding protein p300): implicated via orthology, IEA based on Ep300 (Rno)
- Grin1 (glutamate receptor, ionotropic, NMDA1 (zeta 1)): marker via orthology, IEA based on Grin1 (Rno)
- Grin2a (glutamate receptor, ionotropic, NMDA2A (epsilon 1)): marker via orthology, IEA based on Grin2a (Rno)
- Grin2b (glutamate receptor, ionotropic, NMDA2B (epsilon 2)): marker via orthology, IEA based on Grin2b (Rno)
- Jup (junction plakoglobin): implicated via orthology, IEA based on arm (Dme)
- Med24 (mediator complex subunit 24): implicated via orthology, IEA based on med24 (Dre)
- Nemf (nuclear export mediator factor): implicated, TAS (Nemf<tvrm116>) PMID:32934225; TAS (Nemf<pdft>) PMID:32934225; TAS (Nemf<em8Cx>) PMID:32934225
- Nrg1 (neuregulin 1): marker via orthology, IEA based on Nrg1 (Rno)
- Slc25a46 (solute carrier family 25, member 46): implicated via orthology, IEA based on Slc25A46b (Dme)
- Stmn2 (stathmin-like 2): implicated, TAS (Stmn2<em1Jmi>) PMID:35767949
- Tnf (tumor necrosis factor): implicated via orthology, IEA based on Tnf (Rno) | marker via orthology, IEA based on TNF (Hsa)
- Trpv4 (transient receptor potential cation channel, subfamily V, member 4): implicated via orthology, IEA based on TRPV4 (Hsa)
- Tubb3 (tubulin, beta 3 class III): implicated via orthology, IEA based on TUBB3 (Hsa)
- Yars1 (tyrosyl-tRNA synthetase 1): implicated via orthology, IEA based on TYS1 (Sce)

Disease: neuropathy
A nervous system disease that is located in nerves or nerve cells.
Identifier: DOID:870
Synonyms: peripheral neuropathy
Parent terms: is a peripheral nervous system disease
Child terms with annotated genes: hereditary sensory and autonomic neuropathy (21); autosomal recessive congenital indifference to pain (1); small fiber neuropathy (1); early-childhood-onset neurodegeneration with retinitis pigmentosa, sensorineural hearing loss, and demyelinating peripheral neuropathy (1); agenesis of the corpus callosum with peripheral neuropathy (1); familial episodic pain syndrome (3); mononeuropathy (142); neuritis (171); motor peripheral neuropathy (236); sensory peripheral neuropathy (5); inflammatory and toxic neuropathy (8); brachial plexus neuropathy (1); neuromuscular disease (1057); cranial nerve disease (319); axonal neuropathy (10); Familial Visceral Neuropathy (1); erythromelalgia (1); diabetic neuropathy (67)
